# One carbon pool by folate

Organism: Homo sapiens
Source: miEAA, miRPathDB KEGG mature

microRNAs (5):
hsa-miR-7114-5p hsa-miR-193b-3p hsa-miR-6735-3p hsa-miR-203a-5p hsa-miR-134-3p
